Poikiloderma
Homo sapiens, DisGeNET, all sources

UMLS: C0392777
Class: Disease or Syndrome

Score 0.1 to 0.3 (17):
- FERMT1 (FERM domain containing kindlin 1)
- RECQL4 (RecQ like helicase 4)
- FAM111B (FAM111 trypsin like peptidase B)
- USB1 (U6 snRNA biogenesis phosphodiesterase 1)
- CD28 (CD28 molecule)
- CTLA4 (cytotoxic T-lymphocyte associated protein 4)
- DDB2 (damage specific DNA binding protein 2)
- ERCC2 (ERCC excision repair 2, TFIIH core complex helicase subunit)
- ERCC3 (ERCC excision repair 3, TFIIH core complex helicase subunit)
- ERCC4 (ERCC excision repair 4, endonuclease catalytic subunit)
- ERCC5 (ERCC excision repair 5, endonuclease)
- ERCC6 (ERCC excision repair 6, chromatin remodeling factor)
- LMNA (lamin A/C)
- POLH (DNA polymerase eta)
- TNFRSF1B (TNF receptor superfamily member 1B)
- XPA (XPA, DNA damage recognition and repair factor)
- XPC (XPC complex subunit, DNA damage recognition and repair factor)

Score below 0.1, mostly text-mined (3):
ACTB, MECP2, ENOSF1
